GO term: regulation of blood pressure
Species: Macaca mulatta
Database: Gene Ontology annotations
Description: Any process that modulates the force with which blood travels through the circulatory system. The process is controlled by a balance of processes that increase pressure and decrease pressure.
Identifier: GO:0008217
Synonyms: blood pressure regulation
Parent terms: is a regulation of biological quality; part of blood circulation
Child terms with annotated genes: regulation of systemic arterial blood pressure (42); regulation of lung blood pressure (1); negative regulation of blood pressure (14); positive regulation of blood pressure (11)
Aspect: biological process
Evidence codes: IBA biological aspect of ancestor; IEA electronic annotation; ISS sequence or structural similarity

Genes annotated directly (8):
- AGTR1 (angiotensin II receptor type 1): involved in, IBA
- AGTRAP (angiotensin II receptor associated protein): involved in, IBA
- CORIN (corin, serine peptidase): involved in, IBA; IEA
- LNPEP (leucyl and cystinyl aminopeptidase): involved in, IBA
- RAMP2 (receptor activity modifying protein 2): involved in, ISS
- SOD1 (superoxide dismutase 1): involved in, ISS
- UTS2 (urotensin 2): involved in, IBA; IEA
- UTS2B (urotensin 2B): involved in, IBA; IEA

Genes annotated directly: involved in, IEA (30):
ACE, ACVRL1, ADRA1A, AGT, AGTR2, ATP2B1, AVPR1A, AVPR1B, COL1A2, CYP11B1, DLL1, DRD5, EDNRA, EDNRB, EMILIN1, ERAP1, ERAP2, GCH1, GNA11, GNA12, KCNQ1, LRP5, NPPA, NPR1, NPR2,
P2RX4, REN, UTS2R, WNK1, WNK4

Further genes annotated to more specific terms (47):
ADRB2 ADRB3 NPPB ENPEP QRFP LOC708732 ADIPOQ ATP6AP2 DDAH1 CARTPT EDN3 NOS3 LOC719436 PDE1C PREP TAC3 ADM2 GPR37L1 SCPEP1 ADM5 KLK1 ACE2 SERPINF2 MME KCNK3
ID2 NOS1 CPA3 AVP PRCP SLC2A5 ADM EDN2 NOS2 ECE1 KLK3 EDN1 RNLS F2RL1 ADRB1 GLP1R OR51E2 TBXA2R F2R ANPEP CYP11B2 BMPR2
